microRNA set: layer formation in cerebral cortex (GO:0021819)
Species: Mus musculus
Database: miEAA, GO Annotations indirect mature

microRNAs (42):
mmu-let-7b-5p mmu-let-7e-5p mmu-miR-124-3p mmu-miR-1264-3p mmu-miR-128-3p mmu-miR-129-5p mmu-miR-134-5p mmu-miR-136-5p mmu-miR-149-5p mmu-miR-15a-5p mmu-miR-181a-5p mmu-miR-185-5p mmu-miR-1943-5p mmu-miR-200a-3p mmu-miR-200b-3p mmu-miR-200c-3p mmu-miR-203-5p mmu-miR-204-5p mmu-miR-211-5p mmu-miR-2183 mmu-miR-26a-5p mmu-miR-29a-3p mmu-miR-29b-3p mmu-miR-301b-3p mmu-miR-30e-5p
mmu-miR-324-3p mmu-miR-340-5p mmu-miR-342-3p mmu-miR-345-3p mmu-miR-34b-5p mmu-miR-377-3p mmu-miR-3963 mmu-miR-425-5p mmu-miR-434-3p mmu-miR-466a-3p mmu-miR-466d-3p mmu-miR-541-5p mmu-miR-680 mmu-miR-687 mmu-miR-690 mmu-miR-7b-5p mmu-miR-9-5p
